# EGR1_MCF-7_hg19_1 (part 2 of 2)

Organism: Homo sapiens
Source: Harmonizome dataset ENCODE Transcription Factor Binding Site Profiles
Set type: transcription factor binding site profile
Association: gene-transcription factor binding site profile associations by binding of transcription factor near transcription start site of gene in cell line
Measurement: transcription factor DNA-binding by ChIP-seq

Genes, continued:
MIR4724, MIR4734, MIR4749, MIR4761, MIR4767, MIR548H2, MIR632, MIR636, MIR639, MIR658, MIR663B, MIR760, MIR99B, MIRLET7E, MIRLET7I, MIS18A, MITD1, MKI67, MKKS, MKRN1, MLEC, MLF2, MLH1, MLLT10, MLLT11,
MLLT6, MLPH, MLST8, MLXIP, MMAA, MMP15, MMP25, MMRN2, MMS19, MMUT, MND1, MNT, MOAP1, MOB1A, MOB1B, MOB3C, MOB4, MOGS, MORC2, MORF4L1, MORN4, MOSPD2, MOV10, MPC1, MPC2,
MPDU1, MPHOSPH10, MPRIP, MRC2, MRNIP, MRPL10, MRPL14, MRPL15, MRPL20, MRPL23, MRPL23-AS1, MRPL24, MRPL3, MRPL30, MRPL4, MRPL40, MRPL44, MRPL46, MRPL47, MRPL48, MRPL50, MRPL51, MRPL52, MRPL55, MRPL57,
MRPL9, MRPS10, MRPS11, MRPS14, MRPS18A, MRPS2, MRPS28, MRPS33, MRPS34, MRTFB, MSH2, MSH6, MSMO1, MSRB2, MSTO1, MSTO2P, MT2A, MTA2, MTAP, MTCH1, MTCP1, MTDH, MTERF4, MTFMT, MTFP1,
MTFR1L, MTHFD1L, MTHFS, MTIF3, MTMR1, MTMR14, MTMR9, MTNAP1, MTPN, MTRES1, MTRF1, MTTP, MTX1, MTX2, MTX3, MUS81, MVB12A, MVD, MXD3, MXRA7, MYB, MYBL1, MYC, MYD88, MYH10,
MYH9, MYL12B, MYL6B, MYLIP, MYLK-AS1, MYO10, MYO1D, MYO9A, MYO9B, MYRIP, MYZAP, MZF1, MZT1, MZT2B, N4BP2L1, N4BP3, NAA15, NAA16, NAA20, NAA35, NAA40, NAB1, NAB2, NACA, NACC1,
NADK, NADK2, NAF1, NAGA, NAMPT, NAPA, NAPEPLD, NAT9, NAXD, NBR2, NCAPD2, NCAPG2, NCAPH2, NCBP1, NCBP2, NCBP3, NCDN, NCKAP5L, NCOA2, NDFIP2, NDRG1, NDRG3, NDUFA13, NDUFA7, NDUFAB1,
NDUFAF3, NDUFAF6, NDUFB5, NDUFB6, NDUFB7, NDUFC1, NDUFC2, NDUFC2-KCTD14, NDUFV2, NDUFV3, NEAT1, NEBL, NECAB2, NECTIN1, NEDD4, NEDD4L, NEK5, NEK8, NELFA, NELFB, NELFCD, NEO1, NEURL1B, NEUROG2, NFE2L1,
NFE2L2, NFKB1, NFKBID, NFX1, NFXL1, NFYA, NFYC, NHEJ1, NIFK, NINJ1, NINL, NIPA2, NIPAL1, NIPAL2, NIPBL, NIPSNAP1, NISCH, NIT1, NKIRAS1, NKIRAS2, NKTR, NKX2-8, NKX6-1, NLK, NME1,
NME1-NME2, NME3, NME6, NMNAT1, NOB1, NOCT, NOD1, NOG, NOL11, NOL4L, NOL7, NOM1, NOP53, NOP56, NOS1AP, NOSIP, NOTCH1, NOTCH3, NOXA1, NPAS1, NPDC1, NPHP3, NPHP3-ACAD11, NPHP3-AS1, NPLOC4,
NPM1, NPTN, NR1D1, NR1D2, NR1H3, NR2C2, NR4A2, NRARP, NRBP1, NRCAM, NRF1, NRG4, NRGN, NSD1, NSUN2, NSUN7, NT5C2, NT5DC2, NT5DC3, NTAN1, NTAQ1, NTHL1, NUB1, NUBP1, NUCB2,
NUCKS1, NUCLEOLIN, NUDCD3, NUDT14, NUDT2, NUDT3, NUDT4, NUDT4B, NUDT5, NUMB, NUMBL, NUP107, NUP133, NUP153, NUP188, NUP35, NUP54, NUP58, NUP88, NXNL2, NXPH3, NXT1, NYAP1, OARD1, OAZ1,
OAZ3, OCLN, OCRL, ODAD3, OGA, OGDHL, OGFOD3, OLFM1, OLMALINC, ONECUT1, ORAI1, ORAI2, ORAI3, ORC4, OSBPL10, OSBPL11, OSBPL1A, OSBPL2, OSBPL8, OSER1, OSGEP, OSGIN2, OSMR, OTUB2, OTUD1,
OTUD4, OTUD5, OTUD7B, OVCA2, OVOL2, OXA1L, OXLD1, OXSR1, P3H4, P4HTM, PABIR2, PABPC1, PABPC1L, PACRG, PACS1, PACSIN2, PAFAH1B3, PAIP2, PAK1, PAK4, PALD1, PALS1, PAN3, PAN3-AS1, PANK2,
PANK3, PANK4, PAQR4, PAQR8, PARP16, PARP4, PARP6, PARVA, PATL1, PATZ1, PAXBP1, PAXBP1-AS1, PBLD, PBX3, PBX4, PC, PCBD2, PCBP1, PCBP1-AS1, PCBP2, PCCA, PCF11, PCIF1, PCK2, PCLO,
PCM1, PCNT, PCNX1, PCNX3, PCOTH, PCYT2, PDCD10, PDCD11, PDCD2L, PDCD4, PDCD6, PDCD6IP, PDCD7, PDCL3, PDE12, PDE8A, PDGFA, PDHA1, PDIA4, PDIA6, PDLIM7, PDP1, PDPK1, PDSS1, PDSS2,
PDXK, PDZD7, PDZK1, PEMT, PER2, PEX13, PEX2, PEX7, PFDN2, PFKFB3, PFKL, PFKM, PFKP, PFN2, PGAM1, PGAM5, PGD, PGGT1B, PGM2, PGP, PGR, PGRMC2, PHB2, PHC3, PHETA1,
PHF13, PHF14, PHF23, PHF8, PHIP, PHKA1, PHKA2, PHKB, PHLDA1, PHLDA2, PHPT1, PI4KA, PIBF1, PIDD1, PIERCE1, PIEZO1, PIGF, PIGM, PIGP, PIGT, PIGU, PIGX, PIK3R1, PIK3R2, PIK3R3,
PIM1, PIMREG, PIN1, PINK1, PINX1, PIP4K2B, PIP5KL1, PITPNA, PITRM1, PJA2, PJVK, PKD1, PKM, PKMYT1, PKN1, PKNOX1, PKP2, PKP4, PLA2G15, PLA2G6, PLAG1, PLAGL1, PLAGL2, PLAUR, PLBD2,
PLCXD1, PLD2, PLEKHA4, PLEKHA8, PLEKHB2, PLEKHF2, PLEKHG2, PLEKHH3, PLEKHJ1, PLEKHO1, PLEKHO2, PLIN3, PLK2, PLOD3, PLPBP, PLPP1, PLPP5, PLPP6, PLXNA3, PLXNB2, PMEPA1, PMF1, PMF1-BGLAP, PMPCA, PNISR,
PNKD, PNKP, PNMA1, PNPLA2, PNPLA4, PNPLA6, PNRC1, PNRC2, POC1A, POFUT1, POFUT2, POGLUT1, POGZ, POLA1, POLA2, POLD1, POLDIP3, POLE, POLE3, POLE4, POLG, POLH, POLR1C, POLR1E, POLR1G,
POLR2A, POLR2D, POLR2H, POLR2J4, POLR2L, POLR3B, POLR3E, POLR3G, POLR3H, POP1, POP4, POR, POU3F1, PPARD, PPARGC1B, PPCS, PPDPF, PPFIA1, PPFIA3, PPFIBP1, PPIA, PPIB, PPIL4, PPIL6, PPL,
PPM1B, PPM1J, PPME1, PPP1CA, PPP1CB, PPP1CC, PPP1R13B, PPP1R13L, PPP1R15B, PPP1R2, PPP1R21, PPP1R27, PPP1R37, PPP1R3E, PPP1R3F, PPP1R9A, PPP2R1B, PPP2R3A, PPP2R5A, PPP2R5C, PPP2R5E, PPP3CA, PPP3CA-DT, PPP3CB, PPP3R1,
PPP4R1L, PPP4R3A, PPP4R3B, PPP6R1, PRADC1, PRAF2, PRC1, PRDM15, PRDM5, PRDM8, PREB, PRELID2, PRELID3A, PREP, PREPL, PRICKLE1, PRICKLE4, PRIM1, PRIMPOL, PRKAA1, PRKAB2, PRKACA, PRKAG2, PRKAR1A, PRKAR1B,
PRKAR2B, PRKCA, PRKCD, PRKCH, PRKCSH, PRKN, PRKRA, PRKX, PRMT1, PRMT2IP, PROS1, PRPF3, PRPF38B, PRPF4, PRPF40A, PRPF40B, PRPSAP1, PRR11, PRR12, PRR14, PRR14L, PRR19, PRR7, PRRG2, PRRT1,
PRSS27, PRTG, PRUNE2, PRXL2A, PRXL2C, PSCA, PSEN2, PSENEN, PSIP1, PSMA3-AS1, PSMB10, PSMB5, PSMB7, PSMC3, PSMC3IP, PSMC5, PSMD13, PSMD2, PSMD7, PSMD8, PSME3IP1, PSMG3, PTBP1, PTBP3, PTEN,
PTGER2, PTGES2, PTGR1, PTK2, PTMA, PTMS, PTOV1, PTP4A1, PTP4A2, PTPA, PTPN1, PTPN11, PTPN21, PTPN4, PTPN7, PTPRE, PTRHD1, PUDP, PUF60, PURB, PUS1, PUS10, PUSL1, PWP2, PWWP2A,
PXDC1, PXMP2, PXN, PXYLP1, PYCR1, PYGL, PYGO2, QKI, QRICH1, QSOX2, QTGAL, QTMAN, QTRT1, RAB11A, RAB13, RAB14, RAB1A, RAB1B, RAB20, RAB22A, RAB25, RAB26, RAB2B, RAB33B, RAB36,
RAB3IP, RAB40C, RAB43, RAB5C, RAB6A, RAB7A, RAB8A, RABEP1, RABEP2, RABGAP1, RABGAP1L, RABGEF1, RAC1, RACGAP1, RACK1, RAD1, RAD18, RAD21, RAD21-AS1, RAD23B, RAD52, RAD54L2, RAI14, RALA, RALGPS2,
RALY, RAN, RANBP1, RANBP9, RAP1GDS1, RAP2B, RAP2C, RAPGEF6, RAPGEFL1, RAPH1, RARG, RASA1, RASA2, RASAL1, RASD1, RASEF, RASGEF1B, RASIP1, RASSF3, RASSF8, RAVER1, RB1, RBBP7, RBFA, RBFOX2,
RBKS, RBM14, RBM14-RBM4, RBM25, RBM27, RBM39, RBM47, RBM8A, RBX1, RC3H2, RCAN1, RCAN2, RCC1L, RCCD1, RCE1, RCOR1, RDX, RECQL, RECQL4, RECQL5, REEP5, REL, RELA, RELB, RELL1,
RELL2, RELT, REPIN1, REPS1, RERE, REV1, REV3L, REX1BD, RFC5, RFESD, RFNG, RFX1, RFX2, RFX3, RGCC, RGL1, RGS10, RGS9, RHBDD2, RHNO1, RHOBTB1, RHOBTB3, RHOD, RHOT2, RHPN1,
RHPN1-AS1, RIC8A, RIC8B, RICTOR, RIDA, RIF1, RIMKLB, RIN1, RING1, RLF, RMDN1, RMI1, RMND1, RMND5B, RMP64, RMRP, RNASEH1, RNASEK, RNASEK-C17orf49, RNASET2, RND1, RND2, RNF114, RNF121, RNF125,
RNF138P1, RNF139, RNF145, RNF168, RNF170, RNF180, RNF185, RNF19A, RNF216P1, RNF223, RNF32, RNF32-DT, RNF7, RNFT2, RNH1, RNPEP, RNU12, RNU4ATAC, RO60, ROGDI, ROR2, RP9P, RPAIN, RPAP3, RPF2,
RPL13, RPL13A, RPL13AP5, RPL15, RPL24, RPL26, RPL26L1, RPL3, RPL32P3, RPL34, RPL35, RPL37, RPL41, RPL7A, RPLP2, RPP38, RPP38-DT, RPRD1B, RPS11, RPS14, RPS2, RPS20, RPS24, RPS25, RPS27,
RPS27A, RPS28, RPS3, RPS3A, RPS6KA3, RPS6KB2, RPS6KC1, RPS7, RRBP1, RRM1, RRM2B, RRP1, RSAD1, RSBN1, RSPH3, RSPRY1, RSRC2, RTF2, RTKN, RTKN2, RTN4, RTN4RL1, RUBCN, RUFY1, RUNDC1,
RUNDC3A, RUNDC3B, RUSC2, RUSF1, RWDD3, RXRA, S100A1, S100A10, S100A11, S100A13, SACK1H, SAMD1, SAMD8, SAMM50, SANBR, SAP30, SAP30BP, SARS1, SART1, SART3, SASS6, SAT2, SAXO2, SBNO2, SCAF11,
SCAF8, SCAI, SCAND1, SCAP, SCARB2, SCARNA17, SCARNA2, SCCPDH, SCFD1, SCLY, SCN8A, SCO2, SCRT1, SCYL2, SCYL3, SDC1, SDC2, SDC4, SDCBP, SDF4, SEC22C, SEC23IP, SEC61B, SEC62, SECISBP2,
SEH1L, SEL1L3, SELENOW, SEMA3B, SEMA3C, SEMA3F, SEMA4C, SEMA4F, SEMA5A, SEMA6A, SENP1, SENP6, SEPTIN10, SEPTIN2, SEPTIN7, SEPTIN9, SERAC1, SERF2, SERGEF, SERPINA3, SERPINB1, SERPINB9, SERPINI1, SERTAD1, SERTAD2,
SERTAD4, SERTAD4-AS1, SETD3, SETD4, SETD5, SETDB1, SETDB2, SETX, SF3A1, SF3A2, SF3B1, SF3B4, SFI1, SFPQ, SFSWAP, SFT2D1, SFXN2, SFXN3, SGMS2, SGO2, SGSM2, SH3BGR, SH3BP5L, SH3GL3, SH3GLB2,
SH3YL1, SHARPIN, SHLD1, SHLD2, SHOC2, SHOX2, SHQ1, SHROOM1, SHROOM2, SHTN1, SIGIRR, SIN3A, SIN3B, SIRAL2, SIRT1, SIRT3, SIRT5, SIVA1, SIX1, SIX5, SKA2, SKA3, SKI, SKIDA1, SKIL,
SLAIN2, SLC11A2, SLC12A2, SLC16A6, SLC16A9, SLC17A5, SLC17A7, SLC22A17, SLC22A4, SLC24A3, SLC25A10, SLC25A15, SLC25A16, SLC25A28, SLC25A3, SLC25A35, SLC25A36, SLC25A4, SLC25A40, SLC25A42, SLC25A5, SLC25A5-AS1, SLC25A53, SLC25A6, SLC27A1,
SLC29A2, SLC2A1, SLC2A10, SLC2A4, SLC2A4RG, SLC30A6, SLC30A7, SLC35A1, SLC35B4, SLC35D4, SLC35E1, SLC35E4, SLC35H1, SLC36A1, SLC36A4, SLC37A3, SLC37A4, SLC38A10, SLC38A11, SLC38A12, SLC39A6, SLC39A8, SLC39A9, SLC43A1, SLC44A1,
SLC44A3, SLC4A3, SLC50A1, SLC52A2, SLC5A6, SLC66A1, SLC66A2, SLC67A1-AS, SLC68A1, SLC71A1, SLC7A1, SLC7A2, SLC9A2, SLC9A3-OT1, SLC9A7P1, SLC9A8, SLC9D1, SLCO4A1, SLCO4C1, SLF1, SLF2, SLIRP, SLMAP, SLU7, SLX4,
SLX4IP, SMAD3, SMAGP, SMARCA2, SMARCA5, SMARCC1, SMARCC2, SMARCD2, SMARCD3, SMC5, SMCR8, SMG5, SMG7, SMG7-AS1, SMIM10L2A, SMIM14, SMIM29, SMIM5, SMIM7, SMPD1, SMPD2, SMPD4, SMS, SMURF2, SMYD5,
SNAI1, SNAI3, SNAP25, SNAP29, SNAPC2, SNAPIN, SNCG, SNHG4, SNHG7, SNHG8, SNHG9, SNORA17A, SNORA24, SNORA26, SNORA57, SNORA64, SNORA78, SNORD110, SNORD12B, SNORD12C, SNORD15A, SNORD24, SNORD35B, SNORD36B, SNORD43,
SNORD54, SNORD68, SNORD74, SNORD75, SNORD76, SNORD77, SNORD95, SNRNP35, SNRNP70, SNRPA1, SNRPB2, SNRPD3, SNRPF, SNTB2, SNTG2, SNX11, SNX17, SNX18, SNX25, SNX27, SNX29, SNX3, SNX30, SNX5, SNX6,
SNX8, SOCS2, SOCS4, SOCS5, SON, SOWAHC, SOX12, SOX2, SP1, SP3, SP4, SPAG7, SPAG9, SPATA24, SPATA2L, SPATA33, SPATA6L, SPATS2, SPCS3, SPHK1, SPIN1, SPINT1, SPINT2, SPMAP2, SPMIP3,
SPOCD1, SPOPL, SPPL3, SPRED2, SPRING1, SPRY2, SPRYD3, SPRYD4, SPTAN1, SPTBN2, SPTLC2, SPTSSA, SPTSSB, SQLE, SQSTM1, SRCAP, SRD5A1, SREBF2, SREK1, SRGAP1, SRPK1, SRRD, SRRM1, SRRT, SRSF2,
SRSF3, SRSF5, SRSF6, SRXN1, SS18, SSB, SSBP1, SSBP2, SSH1, SSH3, SSR3, SSR4P1, SSTR2, SSX2IP, ST14, ST20, ST20-AS1, ST20-MTHFS, ST3GAL1, ST3GAL5, ST6GALNAC2, ST6GALNAC6, ST8SIA6, STAG1, STAMBP,
STARD4, STARD7, STARD9, STAT1, STAU1, STIP1, STK10, STK11, STK11IP, STK17A, STK3, STK4, STMN1, STMN3, STMP1, STPG1, STRADA, STRIP1, STRN, STT3B, STX10, STX17, STX18, STX4, STX6,
STX8, STXBP3, STXBP5L, STYX, STYXL1, SUGP1, SUGT1P3, SULT2B1, SUMO3, SUN2, SUPT3H, SUPT4H1, SUPT5H, SURF1, SURF2, SUV39H2, SVIP, SVOP, SYBU, SYCP2, SYDE2, SYMPK, SYN1, SYN3, SYNCRIP,
SYNE2, SYNGR2, SYNGR4, SYNJ1, SYNJ2, SYPL1, SYT12, SYT5, SYTL1, SYTL2, SZRD1, SZT2, TAB2, TADA1, TADA3, TAF11, TAF1B, TAF1C, TAF2, TAF3, TAF4, TAF5, TAF6L, TAF8, TAFA3,
TANGO2, TANGO6, TAOK2, TARBP2, TARS3, TBC1D10A, TBC1D13, TBC1D16, TBC1D17, TBC1D2, TBC1D30, TBC1D31, TBC1D5, TBC1D9B, TBCC, TBCD, TBK1, TBL2, TBL3, TBPL1, TBX6, TCAF1, TCEA1, TCF25, TCP11L1,
TCTN3, TDRD12, TDRD5, TDRD7, TDRKH, TEAD2, TECPR1, TECR, TEDC1, TEF, TENT2, TENT5A, TENT5C, TERF2IP, TESK2, TESMIN, TET2, TEX10, TEX2, TEX9, TFAM, TFAP2C, TFE3, TFPI2, TFRC,
TGFB1, TGFBR1, TGFBR2, TGS1, THAP1, THAP12, THAP2, THAP4, THBS1, THBS3, THEM6, THNSL1, THOC1, THOC6, THOC7, THOP1, THRAP3, THRB, THUMPD3, THYN1, TIAL1, TIGD1, TIGD2, TIGD4, TIMCC,
TIMM17A, TIMM21, TIMM29, TIMM50, TIMM9, TIMP1, TIPARP, TIPARP-AS1, TIPE1, TJP1, TK1, TLCD1, TLCD2, TLNRD1, TM7SF3, TM9SF2, TM9SF3, TM9SF4, TMBIM4, TMBIM6, TMC8, TMCC1, TMCC2, TMED1, TMED10,
TMED7, TMED7-TICAM2, TMED9, TMEM101, TMEM105, TMEM11, TMEM120A, TMEM126A, TMEM127, TMEM131, TMEM134, TMEM141, TMEM143, TMEM14B, TMEM150A, TMEM161A, TMEM161B, TMEM17, TMEM170A, TMEM170B, TMEM177, TMEM18, TMEM181, TMEM184A, TMEM185B,
TMEM187, TMEM192, TMEM198, TMEM198B, TMEM208, TMEM219, TMEM222, TMEM231, TMEM242, TMEM243, TMEM245, TMEM250, TMEM263, TMEM33, TMEM38A, TMEM39A, TMEM39B, TMEM41B, TMEM44, TMEM50B, TMEM52, TMEM63A, TMEM63B, TMEM68, TMEM69,
TMEM74, TMEM79, TMEM87B, TMEM91, TMEM94, TMEM9B, TMOD2, TMPO, TMPRSS2, TMT1B, TMX4, TNFAIP1, TNFAIP3, TNFRSF12A, TNIK, TNNC1, TNPO1, TNRC18, TNRC6A, TOB1, TOB2, TOM1, TOM1L2, TOMM22, TOMM34,
TOMM40, TOMM40L, TOMM70, TOP2B, TOP3A, TOP6BL, TOPORS, TOR1A, TOR1AIP1, TOR1B, TOX4, TP53, TP53I11, TP53RK, TP53TG1, TP73, TPBG, TPD52L1, TPD52L2, TPGS1, TPGS2, TPM2, TPMT, TPP2, TPRKB,
TPT1, TRA2A, TRA2B, TRADD, TRAF1, TRAF2, TRAF3IP2-AS1, TRAF4, TRAIP, TRAM2, TRAPPC1, TRAPPC12, TRAPPC14, TRAPPC4, TRAPPC6A, TRAPPC6B, TRAPPC8, TRAPPC9, TRDMT1, TRERF1, TRIAP1, TRIB1, TRIM13, TRIM15, TRIM2,
TRIM24, TRIM41, TRIM45, TRIM62, TRIM9, TRIO, TRIP10, TRIP12, TRIP13, TRIP4, TRIR, TRMT1, TRMT10A, TRMT13, TRMT2A, TRMT61B, TRNT1, TRPV3, TRPV4, TRRAP, TSC1, TSC2, TSC22D2, TSC22D3, TSEN34,
TSEN54, TSG101, TSGA10, TSLIG2, TSLIG3C, TSN, TSPAN17, TSPAN4, TSPYL1, TSR1, TSSC4, TSSK6, TSTD1, TSTD2, TTC21B, TTC3, TTC31, TTC33, TTC41P, TTC5, TTC7A, TTC8, TTC9B, TTC9C, TTF2,
TTI1, TTK, TTLL1, TTLL11, TTPAL, TUBA1A, TUBA1B, TUBA1C, TUBB2A, TUBB4B, TUBB6, TUBGCP3, TUG1, TUSC1, TUSC3, TUT7, TWSG1, TXLNA, TXN, TXNDC11, TXNDC12, TXNDC15, TXNDC17, TXNL4B, TYK2,
TYMP, TYW2, U2AF1, U2AF1L4, UACA, UAP1, UBA2, UBA52, UBALD1, UBAP2L, UBC, UBE2B, UBE2E1, UBE2G1, UBE2I, UBE2J2, UBE2L3, UBE2M, UBE2Q1, UBE2Q2, UBE2Q2P1, UBE2V2, UBE2W, UBE2Z, UBE3B,
UBE3D, UBFD1, UBL3, UBL4A, UBP1, UBQLN4, UBR3, UBR5, UBTD1, UBXN1, UBXN2B, UBXN7, UCHL3, UCHL5, UCKL1, UFD1, UFL1, UFSP2, UGCG, UGDH, UGGT2, UHRF1, UIMC1, ULBP1, ULK1,
ULK3, UNC119B, UNC50, UNC80, UNG, UNKL, UPF2, UPF3A, UQCC5, UQCRC1, UQCRC2, UQCRH, URGCP-MRPS24, UROS, USE1, USF1, USF3, USO1, USP12, USP15, USP22, USP27X, USP3, USP31, USP34,
USP36, USP37, USP38, USP39, USP4, USP42, USP43, USP9X, USPL1, UTP23, UTP3, UTS2B, UXS1, VAMP3, VASP, VAV2, VAX2, VCF1, VCPKMT, VDAC1, VEGFA, VGF, VIPR2, VIRMA, VKORC1,
VMA21, VMA22, VOPP1, VPS13A, VPS13B, VPS13C, VPS18, VPS26A, VPS28, VPS33A, VPS35L, VPS37B, VPS37C, VPS41, VPS4B, VPS9D1, VSTM2L, VTA1, VTI1B, VTRNA1-1, VWA3B, VWA5B2, VWDE, WARS1, WASF1,
WASF3, WBP1L, WBP2, WBP4, WDFY1, WDFY2, WDHD1, WDR1, WDR11, WDR13, WDR25, WDR27, WDR35, WDR41, WDR43, WDR44, WDR53, WDR55, WDR59, WDR6, WDR7, WDR81, WDSUB1, WDTC1, WFDC3,
WIPF2, WIPI2, WNT1, WRAP53, WRAP73, WRNIP1, WSB1, WSB2, WTAP, WTIP, WWC3, WWTR1-AS1, XIST, XKRX, XPO1, XPO5, XPO6, XRCC3, XRN2, XTBD1, XYLT2, YAF2, YAP1, YBX1, YBX2,
YDJC, YEATS2, YEATS4, YES1, YIF1A, YIPF2, YIPF3, YIPF5, YME1L1, YPEL2, YTHDF1, YTHDF2, YWHAB, YWHAE, YWHAQ, YWHAZ, YY1, ZBBX, ZBED5, ZBTB1, ZBTB11, ZBTB17, ZBTB2, ZBTB25, ZBTB26,
ZBTB33, ZBTB34, ZBTB37, ZBTB4, ZBTB40, ZBTB42, ZBTB45, ZBTB6, ZBTB7A, ZBTB7B, ZBTB8A, ZC2HC1A, ZC3H10, ZC3H14, ZC3H15, ZC3H18, ZC3H4, ZC3H6, ZC3HAV1L, ZCCHC12, ZCCHC24, ZCCHC3, ZCCHC4, ZCCHC9, ZCWPW1,
ZDHHC12, ZDHHC16, ZDHHC17, ZDHHC23, ZDHHC24, ZDHHC4, ZDHHC8BP, ZEB1, ZEB1-AS1, ZER1, ZFAND1, ZFAND3, ZFAND4, ZFAND5, ZFAS1, ZFAT, ZFC3H1, ZFHX2, ZFP1, ZFP14, ZFP30, ZFP36L2, ZFP41, ZFP62, ZFP64,
ZFP69, ZFP69B, ZFPM1, ZFTRAF1, ZFX, ZFYVE16, ZFYVE21, ZFYVE27, ZGPAT, ZHX1, ZHX1-C8orf76, ZHX2, ZKSCAN2, ZKSCAN5, ZMAT1, ZMIZ1, ZMIZ2, ZMYM5, ZMYND12, ZMYND19, ZNF114, ZNF140, ZNF142, ZNF143, ZNF16,
ZNF160, ZNF18, ZNF181, ZNF189, ZNF207, ZNF223, ZNF239, ZNF24, ZNF25, ZNF250, ZNF251, ZNF26, ZNF268, ZNF271P, ZNF276, ZNF277, ZNF280C, ZNF280D, ZNF281, ZNF3, ZNF302, ZNF318, ZNF321P, ZNF324B, ZNF335,
ZNF337, ZNF33A, ZNF33B, ZNF34, ZNF341, ZNF350, ZNF354A, ZNF354B, ZNF354C, ZNF384, ZNF395, ZNF41, ZNF410, ZNF432, ZNF436, ZNF436-AS1, ZNF446, ZNF449, ZNF468, ZNF473CR, ZNF48, ZNF480, ZNF484, ZNF487, ZNF488,
ZNF497, ZNF500, ZNF503, ZNF503-AS2, ZNF507, ZNF512B, ZNF517, ZNF524, ZNF557, ZNF571, ZNF572, ZNF575, ZNF576, ZNF579, ZNF581, ZNF584, ZNF585A, ZNF585B, ZNF589, ZNF592, ZNF599, ZNF606, ZNF610, ZNF614, ZNF615,
ZNF621, ZNF623, ZNF639, ZNF641, ZNF644, ZNF646, ZNF652, ZNF653, ZNF664, ZNF664-RFLNA, ZNF668, ZNF688, ZNF689, ZNF7, ZNF70, ZNF700, ZNF706, ZNF740, ZNF747, ZNF76, ZNF761, ZNF764, ZNF768, ZNF771, ZNF783,
ZNF785, ZNF786, ZNF793, ZNF8, ZNF800, ZNF805, ZNF808, ZNF81, ZNF816, ZNF816-ZNF321P, ZNF821, ZNF830, ZNF837, ZNF860, ZNFX1, ZNHIT1, ZNHIT2, ZNRF1, ZNRF3, ZSCAN30, ZSWIM4, ZSWIM6, ZSWIM8, ZUP1, ZYX
